small GTPase binding
Canis lupus familiaris, Gene Ontology annotations

Binding to a small monomeric GTPase.

Identifier: GO:0031267
Parent terms: is a GTPase binding
Aspect: molecular function
Evidence codes: IBA biological aspect of ancestor; IEA electronic annotation; ISS sequence or structural similarity

Genes annotated directly (6):
- ARHGEF2 (Rho/Rac guanine nucleotide exchange factor 2): enables, IEA; ISS
- EHBP1 (EH domain binding protein 1): enables, IBA
- MICALL2 (MICAL like 2): enables, IBA
- NCKAP1 (NCK associated protein 1): contributes to, IEA
- RAB8A (RAB8A, member RAS oncogene family): enables, ISS
- WASF1 (WASP family member 1): contributes to, IEA

Genes annotated directly: enables, IEA (163):
A0A8I3NLX5, A0A8I3NQG6, A0A8I3RRF9, A0A8I3S2Q2, ABCA1, ALS2CL, ANKRD27, AP3M1, ARHGAP1, ARHGAP44, ARHGDIB, ARHGEF16, ATP6AP1, BICD1, BICDL2, C9orf72, CAV1, CCDC186, CDC42EP4, CDC42SE2, CHADL, CHML, CORO1C, CSE1L, CYFIP1,
CYFIP2, CYRIA, CYRIB, DAAM1, DAAM2, DAPK3, DENND10, DENND1A, DENND1B, DENND5B, DEPDC5, DIAPH1, DIAPH2, DIAPH3, DOCK10, DOCK7, DRC4, DVL2, ECT2, EHD1, EXOC2, EXOC5, EXOC8, EXPH5, FGD1,
FMNL1, FMNL2, FMNL3, GARRE1, GOLGA4, GOLGA5, GRTP1, HPS4, HPS6, IFT20, IPO11, IPO13, IPO5, IPO7, IPO8, IPO9, IQGAP1, IQGAP2, IQGAP3, KIF3B, KPNB1, LRRK2, MICAL1, MLPH, MTSS2,
MYCBP2, MYO5B, MYO9B, MYRIP, NCF2, NDRG1, NGFR, NOXA1, OCRL, PDE6D, PKN1, PKN2, PKN3, PLCE1, PLEKHG3, PPP6R1, PRKCH, RAB11FIP1, RAB11FIP2, RAB11FIP3, RAB11FIP4, RAB11FIP5, RAB29, RABGAP1, RABGEF1,
RAF1, RALBP1, RANBP10, RANBP17, RANGRF, RAP1A, RASSF1, RBSN, RGP1, RIC1, RILPL1, RILPL2, RIMS1, RIMS2, RIMS3, RIMS4, RIN2, RNF41, ROCK1, ROCK2, RPH3A, RPH3AL, RPTOR, RTKN, RUSC2,
SGSM3, SH3BP4, SIKE1, SORL1, SRGAP1, SRGAP2, STRIP1, SYTL1, SYTL2, SYTL3, SYTL4, SYTL5, TBC1D10A, TBC1D10C, TBC1D12, TBC1D13, TBC1D2, TBC1D20, TBC1D21, TBC1D2B, TBC1D30, TBC1D7, TMEM127, TNPO1, TNPO2,
TNPO3, TSC2, ULK1, USP6NL, WDR44, WHAMM, XPO1, XPO4, XPO5, XPO6, XPO7, XPOT, YIPF2

Genes annotated directly: enables, IBA; IEA (31):
- A0A8I3MFR5
- A0A8I3ML67
- ALS2 (alsin Rho guanine nucleotide exchange factor ALS2)
- ANKFY1 (ankyrin repeat and FYVE domain containing 1)
- CDC42EP1 (CDC42 effector protein 1)
- CDC42EP2 (CDC42 effector protein 2)
- CDC42EP3 (CDC42 effector protein 3)
- CDC42EP5 (CDC42 effector protein 5)
- DOCK1 (dedicator of cytokinesis 1)
- DOCK2 (dedicator of cytokinesis 2)
- DOCK3 (dedicator of cytokinesis 3)
- DOCK4 (dedicator of cytokinesis 4)
- DOCK5 (dedicator of cytokinesis 5)
- EVI5 (ecotropic viral integration site 5)
- EVI5L (ecotropic viral integration site 5 like)
- GAPVD1 (GTPase activating protein and VPS9 domains 1)
- GIT1 (GIT ArfGAP 1)
- GIT2 (GIT ArfGAP 2)
- KNTC1 (kinetochore associated 1)
- MICALL1 (MICAL like 1)
- PLEKHG1 (pleckstrin homology and RhoGEF domain containing G1)
- PLEKHG2 (pleckstrin homology and RhoGEF domain containing G2)
- RABGAP1L (RAB GTPase activating protein 1 like)
- RCC2 (regulator of chromosome condensation 2)
- RILP (Rab interacting lysosomal protein)
- RIN1 (Ras and Rab interactor 1)
- RIN3 (Ras and Rab interactor 3)
- RINL (Ras and Rab interactor like)
- TBC1D10B (TBC1 domain family member 10B)
- TRIP11 (thyroid hormone receptor interactor 11)
- VPS9D1 (VPS9 domain containing 1)

Genes annotated directly: enables, IEA; IBA (4):
- DENND5A (DENN domain containing 5A)
- GGA1 (golgi associated, gamma adaptin ear containing, ARF binding protein 1)
- GGA2 (golgi associated, gamma adaptin ear containing, ARF binding protein 2)
- GGA3 (golgi associated, gamma adaptin ear containing, ARF binding protein 3)
